gland development
Mus musculus, Gene Ontology annotations

The process whose specific outcome is the progression of a gland over time, from its formation to the mature structure. A gland is an organ specialised for secretion.

Identifier: GO:0048732
Parent terms: is a animal organ development
Child terms with annotated genes: liver development (166); salivary gland development (40); pituitary gland development (41); neurohypophysis development (2); gland morphogenesis (123); adrenal gland development (31); prostate gland development (50); thyroid gland development (34); mammary gland development (168); exocrine pancreas development (11); lacrimal gland development (8); thymus development (61); sebaceous gland development (14); parathyroid gland development (8); sweat gland development (1); seminal vesicle development (2); trachea gland development (3); Harderian gland development (5); uterine gland development (1)
Aspect: biological process
Further genes annotated only to more specific terms: 511
Evidence codes: IEA electronic annotation; IMP mutant phenotype; ISO sequence orthology; ISS sequence or structural similarity

Genes annotated directly (7):
- Hrh2 (histamine receptor H2): acts upstream of or within, IMP PMID:15476751
- Ikzf1 (IKAROS family zinc finger 1): acts upstream of or within, IMP (results in development of pituitary gland) PMID:16467156
- Tcf21 (transcription factor 21): involved in, ISS; ISO; IEA
- Ahr (aryl-hydrocarbon receptor): acts upstream of or within, IMP (results in development of seminal vesicle) PMID:12151645
- Prop1 (paired like homeodomain factor 1): acts upstream of or within, IMP (results in development of pituitary gland) PMID:16556738
- Rarg (retinoic acid receptor, gamma): acts upstream of or within, IMP (results in development of epithelium of seminal vesicle) PMID:8388780
- Cckbr (cholecystokinin B receptor): acts upstream of or within, IMP PMID:15476751

Genes annotated directly: involved in, IEA (7):
Arhgap35, Tgfb1, Gli1, Gli2, Gli3, Mst1, Arhgap5
